Gene set: PIP2(16:0/16:2(9Z,12Z))
Species: Homo sapiens
Database: Harmonizome dataset HMDB Metabolites of Enzymes
Link: http://www.hmdb.ca/metabolites/HMDB10034
Set type: metabolite
Association: protein-metabolite associations by manual literature curation
Measurement: association by literature curation

Genes (80):
- ACAP1 (ArfGAP with coiled-coil, ankyrin repeat and PH domains 1)
- ASAP1 (ArfGAP with SH3 domain, ankyrin repeat and PH domain 1)
- ATP10A (ATPase phospholipid transporting 10A (putative))
- ATP10B (ATPase phospholipid transporting 10B (putative))
- ATP10D (ATPase phospholipid transporting 10D (putative))
- ATP11A (ATPase phospholipid transporting 11A)
- ATP11B (ATPase phospholipid transporting 11B (putative))
- ATP11C (ATPase phospholipid transporting 11C (ATP11C blood group))
- ATP8A1 (ATPase phospholipid transporting 8A1)
- ATP8A2 (ATPase phospholipid transporting 8A2)
- ATP8B1 (ATPase phospholipid transporting 8B1)
- ATP8B2 (ATPase phospholipid transporting 8B2)
- ATP8B3 (ATPase phospholipid transporting 8B3)
- ATP8B4 (ATPase phospholipid transporting 8B4 (putative))
- ATP9A (ATPase phospholipid transporting 9A)
- CAVIN2 (caveolae associated protein 2)
- INPP5D (inositol polyphosphate-5-phosphatase D)
- INPPL1 (inositol polyphosphate phosphatase like 1)
- PIGA (phosphatidylinositol glycan anchor biosynthesis class A)
- PIGB (phosphatidylinositol glycan anchor biosynthesis class B)
- PIGC (phosphatidylinositol glycan anchor biosynthesis class C)
- PIGF (phosphatidylinositol glycan anchor biosynthesis class F)
- PIGG (phosphatidylinositol glycan anchor biosynthesis class G (EMM blood group))
- PIGH (phosphatidylinositol glycan anchor biosynthesis class H)
- PIGL (phosphatidylinositol glycan anchor biosynthesis class L)
- PIGM (phosphatidylinositol glycan anchor biosynthesis class M)
- PIGN (phosphatidylinositol glycan anchor biosynthesis class N)
- PIGO (phosphatidylinositol glycan anchor biosynthesis class O)
- PIGQ (phosphatidylinositol glycan anchor biosynthesis class Q)
- PIGS (phosphatidylinositol glycan anchor biosynthesis class S)
- PIGT (phosphatidylinositol glycan anchor biosynthesis class T)
- PIGU (phosphatidylinositol glycan anchor biosynthesis class U)
- PIGV (phosphatidylinositol glycan anchor biosynthesis class V)
- PIGW (phosphatidylinositol glycan anchor biosynthesis class W)
- PIGX (phosphatidylinositol glycan anchor biosynthesis class X)
- PIGY (phosphatidylinositol glycan anchor biosynthesis class Y)
- PIGZ (phosphatidylinositol glycan anchor biosynthesis class Z (Gwada blood group))
- PIK3C3 (phosphatidylinositol 3-kinase catalytic subunit type 3)
- PIK3CA (phosphatidylinositol-4,5-bisphosphate 3-kinase catalytic subunit alpha)
- PIK3CB (phosphatidylinositol-4,5-bisphosphate 3-kinase catalytic subunit beta)
- PIK3CD (phosphatidylinositol-4,5-bisphosphate 3-kinase catalytic subunit delta)
- PIK3CG (phosphatidylinositol-4,5-bisphosphate 3-kinase catalytic subunit gamma)
- PIP4P1 (phosphatidylinositol-4,5-bisphosphate 4-phosphatase 1)
- PIP4P2 (phosphatidylinositol-4,5-bisphosphate 4-phosphatase 2)
- PISD (phosphatidylserine decarboxylase)
- PITPNA (phosphatidylinositol transfer protein alpha)
- PITPNB (phosphatidylinositol transfer protein beta)
- PITPNC1 (phosphatidylinositol transfer protein cytoplasmic 1)
- PITPNM1 (phosphatidylinositol transfer protein membrane associated 1)
- PITPNM2 (phosphatidylinositol transfer protein membrane associated 2)
- PITPNM3 (PITPNM family member 3)
- PLA1A (phospholipase A1 member A)
- PLCB1 (phospholipase C beta 1)
- PLCB2 (phospholipase C beta 2)
- PLCB3 (phospholipase C beta 3)
- PLCB4 (phospholipase C beta 4)
- PLCD1 (phospholipase C delta 1)
- PLCD3 (phospholipase C delta 3)
- PLCD4 (phospholipase C delta 4)
- PLCE1 (phospholipase C epsilon 1)
- PLCG1 (phospholipase C gamma 1)
- PLCG2 (phospholipase C gamma 2)
- PLCH1 (phospholipase C eta 1)
- PLCH2 (phospholipase C eta 2)
- PLCXD1 (phosphatidylinositol specific phospholipase C X domain containing 1)
- PLCXD2 (phosphatidylinositol specific phospholipase C X domain containing 2)
- PLCXD3 (phosphatidylinositol specific phospholipase C X domain containing 3)
- PLCZ1 (phospholipase C zeta 1)
- PLEKHA8 (pleckstrin homology domain containing A8)
- PLSCR1 (phospholipid scramblase 1)
- PLSCR2 (phospholipid scramblase 2)
- PLSCR3 (phospholipid scramblase 3)
- PLSCR4 (phospholipid scramblase 4)
- PLSCR5 (phospholipid scramblase family member 5)
- PLTP (phospholipid transfer protein)
- PREX1 (phosphatidylinositol-3,4,5-trisphosphate dependent Rac exchange factor 1)
- PTDSS1 (phosphatidylserine synthase 1)
- PTDSS2 (phosphatidylserine synthase 2)
- PTEN (phosphatase and tensin homolog)
- TPTE2 (transmembrane phosphoinositide 3-phosphatase and tensin homolog 2)
